# leukodystrophy, hypomyelinating, 19, transient infantile

Organism: Homo sapiens
Source: GenCC gene-disease validity submissions

Genes (1):
- TMEM63A (transmembrane protein 63A): limited (autosomal dominant, Ambry Genetics); strong (autosomal dominant, Labcorp Genetics (formerly Invitae)) PMID:23999434 PMID:31587869; strong (autosomal dominant, PanelApp Australia) PMID:31587869; strong (autosomal dominant, G2P) PMID:31587869

Identifier: MONDO:0032871
